MET28 (Met28p)
Saccharomyces cerevisiae, TFLink, small-scale evidence

Targets (6):
- MET30 (ubiquitin-binding SDF ubiquitin ligase complex subunit MET30): array technology/partial DNA sequence identification by hybridization,electrophoretic mobility shift assay [Yeastract]; PMID 24170807, 10637232, 19346491
- MET17 (bifunctional cysteine synthase/O-acetylhomoserine aminocarboxypropyltransferase MET17): array technology/partial DNA sequence identification by hybridization,tag visualisation by enzyme assay [Yeastract]; PMID 9171357, 19940020, 24170807, 19346491
- MET28 (Met28p): array technology/partial DNA sequence identification by hybridization,chromatin immunoprecipitation array,tag visualisation by enzyme assay [Yeastract]; PMID 12399584, 9171357, 24170807, 19346491
- STR3 (cystathionine beta-lyase STR3): array technology/partial DNA sequence identification by hybridization,northern blot [Yeastract]; PMID 24170807, 15066780, 19940020, 19346491
- MET16 (phosphoadenylyl-sulfate reductase (thioredoxin)): array technology/partial DNA sequence identification by hybridization,chromatin immunoprecipitation assay,footprinting [Yeastract]; PMID 19346491, 19602510, 20385592, 19940020, 24170807, 9171357
- YCT1 (Yct1p): array technology/partial DNA sequence identification by hybridization,tag visualisation by enzyme assay [Yeastract]; PMID 17435223, 24170807, 19346491
